abnormal pns synaptic transmission
Mus musculus (genes given as human orthologs), Harmonizome dataset MPO Gene-Phenotype Associations

An anomaly in the communication from a neuron to a target across a synapse in the peripheral nervous system. (Human Phenotype Ontology, HP_0030191)

Link: http://www.informatics.jax.org/searches/Phat.cgi?id=MP:0002913
Set type: phenotype
Association: gene-phenotype associations from phenotyping studies of knockout mice
Measurement: association by various assays depending on phenotype

Genes (29):
EEF1A2, CHRNG, USP14, SMN1, GARS1, LAMB2, SYT2, PRKCQ, NRG1, CACNA2D2, HSPG2, KCNA1, AFG3L2, CHAT, MUSK, UCHL1, UTRN, SLC18A3, CACNA1A, CHRNB1, NBEA, SNAP25, CHRNE, MGAT2, DNAJC5,
SCN8A, CHRNA1, MMP3, COL13A1
